Endoplasmin (HSP90B1)
Therapeutic Target Database, clinical trial target

Gene: HSP90B1
Synonyms: gp96 homolog; Tumor rejection antigen 1; TRA1; Heat shock protein 90 kDa beta member 1; GRP94; GRP-94; 94 kDa glucoseregulated protein; 94 kDa glucose-regulated protein
Class: Heat shock protein
Function: When associated with CNPY3, required for proper folding of Toll-like receptors. Functions in endoplasmic reticulum associated degradation (ERAD). Has ATPase activity. Molecular chaperone that functions in the processing and transport of secreted proteins.

Drugs by highest clinical status
Phase 2: HS-110
